Organism: Sus scrofa
Source: Gene Ontology annotations
Aspect: molecular function
Evidence codes: IBA biological aspect of ancestor; IEA electronic annotation; ISS sequence or structural similarity

Genes annotated directly (5):
- KDM5A (lysine demethylase 5A): enables, IEA; IBA
- KDM5B (lysine demethylase 5B): enables, IEA; IBA
- KDM5C (lysine demethylase 5C): enables, IEA; ISS; IBA
- KDM5D: enables, IEA; IBA
- RIOX1 (ribosomal oxygenase 1): enables, IEA

GO term: histone H3K4me/H3K4me2/H3K4me3 demethylase activity
Catalysis of the removal of a methyl group from a tri, a di or a monomethyl-lysine residue at position 4 of the histone H3 protein. This is a dioxygenase reaction that is dependent on Fe(II) and 2-oxoglutarate.
Identifier: GO:0034647
Synonyms: histone demethylase activity (H3-K4-me3 specific); histone demethylase activity (H3-trimethyl-K4 specific); histone H3-tri/di/monomethyl-lysine-4 demethylase activity
Parent terms: is a 2-oxoglutarate-dependent dioxygenase activity; is a histone H3K4 demethylase activity
